Organism: Homo sapiens
Source: Harmonizome dataset DISEASES Curated Gene-Disease Association Evidence Scores
Set type: disease
Association: gene-disease associations by integrating evidence from manual literature curation
Measurement: association by literature curation

Genes (13):
- CCDC6 (coiled-coil domain containing 6)
- ECE1 (endothelin converting enzyme 1)
- EDN3 (endothelin 3)
- EDNRB (endothelin receptor type B)
- GDNF (glial cell derived neurotrophic factor)
- KIFBP (kinesin family binding protein)
- L1CAM (L1 cell adhesion molecule)
- NRG1 (neuregulin 1)
- NRTN (neurturin)
- PCM1 (pericentriolar material 1)
- RET (ret proto-oncogene)
- SOX10 (SRY-box transcription factor 10)
- ZEB2 (zinc finger E-box binding homeobox 2)

Gene list: colonic disease
